# metal metabolism disorder

Organism: Homo sapiens
Source: Harmonizome dataset GWASdb SNP-Disease Associations
Set type: disease
Association: gene-disease associations by manual GWAS curation
Measurement: genetic association by data aggregation from genome-wide association and other genetic association studies

An inherited metabolic disorder that involves metabolic disturbances in the processing or distribution of dietary minerals. (Human Disease Ontology, DOID_896)

Genes (68):
- MUC1 (mucin 1, cell surface associated)
- SELENBP1 (selenium binding protein 1)
- TRPM6 (transient receptor potential cation channel subfamily M member 6)
- SHROOM3 (shroom family member 3)
- MECOM (MDS1 and EVI1 complex locus)
- PIGH (phosphatidylinositol glycan anchor biosynthesis class H)
- EPHA6 (EPH receptor A6)
- LUZP2 (leucine zipper protein 2)
- ANK2 (ankyrin 2)
- CCN4 (cellular communication network factor 4)
- RSPH1 (radial spoke head component 1)
- LINC01588 (long independently transcribed non-coding RNA 1588)
- PRMT7 (protein arginine methyltransferase 7)
- MAGI2 (membrane associated guanylate kinase, WW and PDZ domain containing 2)
- LRRC4C (leucine rich repeat containing 4C)
- KIRREL3 (kirre like nephrin family adhesion molecule 3)
- DHX33 (DEAH-box helicase 33)
- MX2 (MX dynamin like GTPase 2)
- CPVL (carboxypeptidase vitellogenic like)
- HPCAL1 (hippocalcin like 1)
- GLIS3 (GLIS family zinc finger 3)
- CNTN6 (contactin 6)
- GLCE (glucuronic acid epimerase)
- DOCK1 (dedicator of cytokinesis 1)
- SLIT3 (slit guidance ligand 3)
- JPH3 (junctophilin 3)
- CEP120 (centrosomal protein 120)
- RHOBTB2 (Rho related BTB domain containing 2)
- INPP5F (inositol polyphosphate-5-phosphatase F)
- SBNO2 (strawberry notch homolog 2)
- PRICKLE2 (prickle planar cell polarity protein 2)
- DTNA (dystrobrevin alpha)
- SERAC1 (serine active site containing 1)
- ARID1B (AT-rich interaction domain 1B)
- VAT1L (vesicle amine transport 1 like)
- YPEL2 (yippee like 2)
- VPS72 (vacuolar protein sorting 72 homolog)
- RBM47 (RNA binding motif protein 47)
- SLC37A1 (solute carrier family 37 member 1)
- PTPN2 (protein tyrosine phosphatase non-receptor type 2)
- TNFRSF10B (TNF receptor superfamily member 10b)
- MYO16 (myosin XVI)
- NRG3 (neuregulin 3)
- CSMD1 (CUB and Sushi multiple domains 1)
- ETS1 (ETS proto-oncogene 1, transcription factor)
- MYO1D (myosin ID)
- CUX2 (cut like homeobox 2)
- MS4A6A (membrane spanning 4-domains A6A)
- RYR3 (ryanodine receptor 3)
- PI4KB (phosphatidylinositol 4-kinase beta)
- SYTL2 (synaptotagmin like 2)
- ANKS1B (ankyrin repeat and sterile alpha motif domain containing 1B)
- NAV3 (neuron navigator 3)
- RASGRF2 (Ras protein specific guanine nucleotide releasing factor 2)
- FGF14 (fibroblast growth factor 14)
- PTPRT (protein tyrosine phosphatase receptor type T)
- FBXL21P (F-box and leucine rich repeat protein 21, pseudogene)
- BORCS5 (BLOC-1 related complex subunit 5)
- TCF12 (transcription factor 12)
- SEC24D (SEC24 homolog D, COPII component)
- PRKN (parkin RBR E3 ubiquitin protein ligase)
- SOAT2 (sterol O-acyltransferase 2)
- CSRP3 (cysteine and glycine rich protein 3)
- SYNPR (synaptoporin)
- RIN2 (Ras and Rab interactor 2)
- PIP5K1A (phosphatidylinositol-4-phosphate 5-kinase type 1 alpha)
- FYB1 (FYN binding protein 1)
- GLRA3 (glycine receptor alpha 3)

Link: http://jjwanglab.org/gwasdb/gwasdb2/gwasdb2/go_trait/DOID:896
